Organism: Sus scrofa
Source: Gene Ontology annotations
Aspect: molecular function
Evidence codes: IEA electronic annotation

Genes annotated directly (3):
- MGAT4A: enables, IEA
- MGAT4B: enables, IEA
- MGAT4C (MGAT4 family member C): enables, IEA

GO term: alpha-1,3-mannosylglycoprotein 4-beta-N-acetylglucosaminyltransferase activity
Catalysis of the reaction: UDP-N-acetyl-D-glucosamine + (N-acetyl-beta-D-glucosaminyl-1,2)-alpha-D-mannosyl-1,3-(beta-N-acetyl-D-glucosaminyl-1,2-alpha-D-mannosyl-1,6)-beta-D-mannosyl-R = UDP + N-acetyl-beta-D-glucosaminyl-1,4-(N-acetyl-D-glucosaminyl-1,2)-alpha-D-mannosyl-1,3-(beta-N-acetyl-D-glucosaminyl-1,2-alpha-D-mannosyl-1,6)-beta-D-mannosyl-R.
Identifier: GO:0008454
Synonyms: alpha-1,3-mannosylglycoprotein beta-1,4-N-acetylglucosaminyltransferase activity
Parent terms: is a acetylglucosaminyltransferase activity; is a catalytic activity, acting on a glycoprotein
